Relations of Homo sapiens MGAM in curated interaction databases, through Pathway Commons

MGAM interacts with AQP6 (IntAct/BioGRID) [PMID 32296183]; CPLX4 (IntAct/BioGRID) [PMID 32296183]; CREB3L1 (IntAct/BioGRID) [PMID 32296183]; CYLD (BioGRID) [PMID 31067453]; GPR42 (IntAct/BioGRID) [PMID 32296183]; NCF1 (BioGRID/HPRD) [PMID 16052631]; SLC18A1 (IntAct/BioGRID) [PMID 32296183]; TEX101 (IntAct/BioGRID) [PMID 30097533]; TMEM14B (IntAct/BioGRID) [PMID 32296183].
MGAM is in a complex with ASH2L (CORUM) [PMID 15960975]; C17orf49 (CORUM) [PMID 15960975]; CHD8 (CORUM) [PMID 15960975]; E2F6 (CORUM) [PMID 15960975]; HCFC1 (CORUM) [PMID 15960975]; HSPA4 (CORUM) [PMID 15960975]; INO80C (CORUM) [PMID 15960975]; KANSL1 (CORUM) [PMID 15960975]; KAT8 (CORUM) [PMID 15960975]; KMT2A (CORUM) [PMID 15960975]; LAS1L (CORUM) [PMID 15960975]; MCRS1 (CORUM) [PMID 15960975]; PELP1 (CORUM) [PMID 15960975]; PHF20 (CORUM) [PMID 15960975]; PRPF31 (CORUM) [PMID 15960975]; RBBP5 (CORUM) [PMID 15960975]; RNF2 (CORUM) [PMID 15960975]; RUVBL1 (CORUM) [PMID 15960975]; SENP3 (CORUM) [PMID 15960975]; TAF1 (CORUM) [PMID 15960975]; TAF4 (CORUM) [PMID 15960975]; TAF6 (CORUM) [PMID 15960975]; TAF7 (CORUM) [PMID 15960975]; TAF9 (CORUM) [PMID 15960975]; TEX10 (CORUM) [PMID 15960975].
MGAM is in a complex with WDR5 (CORUM) [PMID 15960975].